Compound: acetylcysteine
Species: Homo sapiens
Database: DrugCentral

Targets (5):
- CYCS (cytochrome c, somatic): enzyme
- GSS (glutathione synthetase): modulator; enzyme
- SLC7A11 (solute carrier family 7 member 11): modulator; transporter
- SOD2 (superoxide dismutase 2): enzyme
- VEGFA (vascular endothelial growth factor A): secreted
